# GO0060065 uterus development

Organism: Rattus norvegicus
Source: miEAA, miRWalk GO mature

microRNAs (2):
- rno-miR-145-5p
- rno-miR-9a-5p
